Gene set: ZBTB32 human tf ARCHS4 coexpression
Species: Homo sapiens
Database: Enrichr library ARCHS4 TFs Coexp
Set type: genes whose expression correlates most with the named gene across public RNA-seq samples
Resource: http://amp.pharm.mssm.edu/archs4

Genes (299):
AC021016.7, ADGRG5, ADPRH, AHRR, AICDA, AL365273.1, ANGPTL6, ANKRD33B, ANXA6, APOBEC3C, APOBEC3G, ARHGAP17, ARHGAP30, ASB2, ATF5, BATF, BATF3, BAX, BCL2, BHLHE40, BIRC3, BLK, BLNK, BMF, BRD2,
BST2, BTAF1, BTG1, BTG2, BTK, C20orf204, CARD11, CARMIL2, CCDC88B, CCL22, CCL4, CCL5, CCR7, CD19, CD2, CD22, CD226, CD37, CD3D, CD40, CD48, CD5, CD53, CD70, CD74,
CD79A, CD80, CH507-9B2.1, CIITA, CLEC17A, CLEC2D, CLECL1, CMTR1, CORO1A, CR2, CSK, CST7, CTC-232H10.1, CTC-281F24.5, CTLA4, CTSW, CXCR3, CYBC1, CYLD, CYTH1, CYTIP, DOCK2, DUSP2, DUSP22, DUSP4,
DUSP5, EBI3, EDEM1, EHD1, EHD4, EIF2AK3, ENTPD1, FAS, FBRS, FCER2, FCGR2B, FCMR, FCRL5, FCRLA, FNBP1, GADD45B, GAGE12B, GCSAM, GPR132, GPR15, GPR25, GPR55, HARS1, HCLS1, HIC1,
HLA-A, HLA-B, HLA-DMB, HLA-DOA, HLA-DOB, HLA-DQA1, HLA-DQB1, HLA-DRB1, HLA-DRB3, HLA-DRB8, HLA-H, HMSD, HMX3, HVCN1, ICOSLG, IER5, IFI16, IFIH1, IGFLR1, IGHD, IGHG1, IGHM, IKZF2, IKZF3, IL16,
IL21R, IL2RA, IL2RB, IL2RG, IL32, IL4I1, IL4R, INPP5D, IPCEF1, IPO8P1, IRF3, IRF4, IRF5, IRF7, IRF8, IRF9, ISCU, IZUMO4, JADE2, KDM4B, KIR2DL2, KIR2DS2, KIR2DS4, KLF13, LAG3,
LAIR2, LAPTM5, LCP1, LGALS9, LILRB1, LINC03040, LPXN, LRCH1, LRRC28, LSP1, LTA, LY75, MAP3K14, MAP4K1, MBD2, MCOLN2, MED26, MEF2B, MKNK2, MOB3A, MS4A1, MSC, MSL3, MX1, MYO1G,
MYO9B, NCF1, NCF1C, NCKAP1L, NEK6, NFKB1, NFKB2, NFKBID, NFKBIE, NR3C1, NRROS, NUP210, OAS1, OAS2, OAS3, P2RX5, P2RY10, PACS1, PAX5, PIK3CD, PIK3R6, PIM2, PIM3, PLEK, PLEKHA2,
PMS2P11, PNOC, POU2AF1, PPAN, PPAN-P2RY11, PPP1R16B, PPP1R9B, PRMT2IP, PSD4, PSMB8, PSMB9, PSME2, PTK2B, PTPN6, PTPN7, PTPRCAP, RAC2, RAPGEF1, RELB, RFTN1, RHOG, RP11-221H10.2, RP11-259F16.3, RP11-330H6.5, RP11-468E2.6,
RP11-564A8.8, RP11-75L1.2, RPL38P4, RUNX3, SAMD10, SAMSN1, SASH3, SCIMP, SEMA7A, SEPTIN1, SEPTIN6, SF1, SH2D2A, SH3BP1, SH3KBP1, SIDT1, SIT1, SLAMF1, SNX8, SOCS1, SP100, SP140, SPIB, SPN, ST3GAL2,
STAT1, STAT6, SYNE3, SYNGR2, SYVN1, SZRD1, TACC1, TAP1, TBC1D27P, TFEB, TICAM1, TIFA, TLR10, TLR7, TMC6, TMSB10P1, TNFAIP3, TNFAIP8, TNFRSF10A, TNFRSF13B, TNFRSF13C, TNFRSF14, TNFRSF18, TNFRSF8, TNFSF9,
TNIP1, TRAC, TRAF1, TRAF3, TRAF4, TRAJ30, TRAJ42, TRAV12-2, TRAV4, TRAV5, TRBV21-1, TSPAN33, TYK2, UBALD2, UCKL1, WDFY4, WDR91, WNT10A, XXBAC-BPG246D15.9, ZC3H12C, ZFAT, ZMIZ2, ZNF267, ZNF318
